cortisol signaling pathway
Homo sapiens, Rat Genome Database Pathway Ontology annotations

Cortisol, also known as hydrocortisone, is the most important glucocorticoid. Cortisol signaling, via binding to the glucocorticoid receptor present in almost every animal cell, is essential for many cellular and physiological functions.

Identifier: PW:0000569
Parent terms: is a transcription factor mediated signaling pathway; is a glucocorticoid signaling pathway; is a transcription pathway via transcription factor mediated signaling
Evidence codes: ISO sequence orthology; TAS traceable author statement

Genes annotated directly (20):
- STIP1 (stress induced phosphoprotein 1): TAS PMID:16610357
- HSP90AB1 (heat shock protein 90 alpha family class B member 1): TAS PMID:16610357
- PTGES3 (prostaglandin E synthase 3): TAS PMID:16610357
- NCOR1 (nuclear receptor corepressor 1): TAS PMID:20801081
- HSP90AA1 (heat shock protein 90 alpha family class A member 1): TAS PMID:16610357
- NCOR2 (nuclear receptor corepressor 2): TAS PMID:20801081
- DNAJA2 (DnaJ heat shock protein family (Hsp40) member A2): TAS PMID:16610357
- FKBP4 (FKBP prolyl isomerase 4): TAS PMID:16610357
- KAT2B (lysine acetyltransferase 2B): TAS PMID:11306337
- NCOA1 (nuclear receptor coactivator 1): TAS PMID:11306337; TAS PMID:19818358
- MED1 (mediator complex subunit 1): ISO PMID:11306337
- MED14 (mediator complex subunit 14): TAS PMID:11306337
- NCOA3 (nuclear receptor coactivator 3): TAS PMID:11306337; TAS PMID:19818358
- FKBP5 (FKBP prolyl isomerase 5): TAS PMID:16610357
- HSPA4 (heat shock protein family A (Hsp70) member 4): TAS PMID:16610357
- CREBBP (CREB binding lysine acetyltransferase): TAS PMID:11306337
- NR3C1 (nuclear receptor subfamily 3 group C member 1): TAS PMID:16610357
- NCOA2 (nuclear receptor coactivator 2): TAS PMID:11306337; TAS PMID:19818358
- SMARCA4 (SWI/SNF related BAF chromatin remodeling complex subunit ATPase 4): TAS PMID:11306337
- EP300 (EP300 lysine acetyltransferase): TAS PMID:11306337
